# lymphocyte proliferation

Organism: Macaca mulatta
Source: Gene Ontology annotations
Aspect: biological process
Evidence codes: IEA electronic annotation

The expansion of a lymphocyte population by cell division.

Genes annotated directly (2):
- HELLS (helicase, lymphoid specific): involved in, IEA
- CD70 (CD70 molecule): involved in, IEA

Further genes annotated to more specific terms (21):
CD40LG, MSN, EMP2, CD79A, VAV1, PCYT1A, CD180, GJA1, NXPE3, CD209, ELF4, RASGRP1, LMBR1L, CD19, TNFSF18, LILRB1, GAPT, PTPRC, LOC697527, CR2, CTPS1

Identifier: GO:0046651
Parent terms: is a mononuclear cell proliferation; is a lymphocyte activation
Child terms with annotated genes: natural killer cell proliferation (2); T cell proliferation (10); B cell proliferation (12)
